Organism: Rattus norvegicus
Source: Gene Ontology annotations
Aspect: molecular function
Evidence codes: IBA biological aspect of ancestor; IDA direct assay; IEA electronic annotation; ISO sequence orthology; ISS sequence or structural similarity

Genes annotated directly (3):
- Chia: enables, IDA PMID:16971062; ISS; IBA; IEA; 1 more
- Chit1: enables, IDA PMID:12651599; IEA; ISO
- Ctbs (chitobiase): enables, IDA PMID:2751306; IBA

Shown not to apply (1):
- Chi3l1: enables, IBA; ISO

GO term: chitinase activity
Catalysis of the hydrolysis of (1->4)-beta linkages of N-acetyl-D-glucosamine (GlcNAc) polymers of chitin and chitodextrins.
Identifier: GO:0004568
Parent terms: is a hydrolase activity, hydrolyzing O-glycosyl compounds
Child terms with annotated genes: endochitinase activity (2)
